Organism: Macaca mulatta
Source: Gene Ontology annotations
Aspect: biological process
Evidence codes: IEA electronic annotation

Genes annotated directly: involved in, IEA (4):
- BMP7 (bone morphogenetic protein 7)
- DLL4 (delta like canonical Notch ligand 4)
- NOTCH1 (notch receptor 1)
- TBX20 (T-box transcription factor 20)

Further genes annotated to more specific terms (1):
- FLRT3 (fibronectin leucine rich transmembrane protein 3)

GO term: pericardium morphogenesis
The process in which the anatomical structure of the pericardium is generated and organized.
Identifier: GO:0003344
Parent terms: is a morphogenesis of an epithelial sheet; is a embryonic morphogenesis; part of pericardium development
Child terms with annotated genes: proepicardium cell migration involved in pericardium morphogenesis (1)
